Organism: Rattus norvegicus
Source: Gene Ontology annotations
Aspect: cellular component
Evidence codes: ISS sequence or structural similarity

Genes annotated directly (1):
- Cfap206 (cilia and flagella associated protein 206): colocalizes with, ISS

Further genes annotated to more specific terms (46):
- Cfap107 (cilia and flagella associated protein 107)
- Cfap126 (cilia and flagella associated protein 126)
- Cfap141 (cilia and flagella associated protein 141)
- Cfap144 (cilia and flagella associated protein 144)
- Cfap161 (cilia and flagella associated protein 161)
- Cfap20 (cilia and flagella associated protein 20)
- Cfap210 (cilia and flagella associated protein 210)
- Cfap276 (cilia and flagella associated protein 276)
- Cfap45 (cilia and flagella associated protein 45)
- Cfap52 (cilia and flagella associated protein 52)
- Cfap53 (cilia and flagella associated protein 53)
- Cfap68 (cilia and flagella associated protein 68)
- Cfap77 (cilia and flagella associated protein 77)
- Cfap90 (cilia and flagella associated protein 90)
- Cfap95 (cilia and flagella associated protein 95)
- Cimip2a
- Cimip2b
- Cimip2c
- Dusp21 (dual specificity phosphatase 21)
- Efcab6 (EF-hand calcium binding domain 6)
- Efhb (EF hand domain family, member B)
- Efhc1 (EF-hand domain containing 1)
- Efhc2 (EF-hand domain containing 2)
- Enkur (enkurin, TRPC channel interacting protein)
- Mns1 (meiosis-specific nuclear structural 1)
- Nme7 (NME/NM23 family member 7)
- Pacrg (parkin coregulated)
- Pierce1
- Pierce2
- Ribc1 (RIB43A domain with coiled-coils 1)
- Ribc2 (RIB43A domain with coiled-coils 2)
- Saxo4
- Spag8 (sperm associated antigen 8)
- Spmip10
- Spmip11
- Spmip5
- Spmip6
- Spmip8
- Spmip9
- Tekt1 (tektin 1)
- Tekt2 (tektin 2)
- Tekt3 (tektin 3)
- Tekt4 (tektin 4)
- Tekt5 (tektin 5)
- Tektip1 (tektin bundle interacting protein 1)
- Tektl1 (tektin like 1)

GO term: A axonemal microtubule
A complete microtubule with 13 protofilaments that fuses with an incomplete microtubule called B tubule (containing 10 protofilaments only) to form an axonemal outer doublet. Inner and outer dynein arms, as well as the radial spoke, are attached to the A tubule.
Identifier: GO:0097649
Parent terms: is a axonemal microtubule; part of axonemal doublet microtubule
Child terms with annotated genes: axonemal A tubule inner sheath (33); axonemal B tubule inner sheath (13)
